Kinase: ATR (ATR checkpoint kinase)
Species: Homo sapiens
Database: KEA3, prePPI library
Content: binding partners predicted by PrePPI

Interacting proteins (860):
XRCC5, OGA, SUGT1, CDK2, MIER1, TERT, PTPRC, NEK1, XRCC4, TRAF2, NRG1, MTA1, RAD51AP1, NR2C1, VCP, TGFBR1, INTS3, HCLS1, TNFSF10, MRPS35, KHDRBS1, TIPIN, DNMT3B, MAP4K5, SH2D1A,
INPP5D, NT5E, IRAK1, MBD4, FRS2, EEF1E1, BRCA2, BRIP1, BAZ1B, CHFR, FAN1, PPP5C, MYOF, KITLG, ARRB2, ILF3, CD74, RAD21, MATR3, CTNNB1, EGFR, RAD54B, GTF2H2C, ZNF354A, LYPD3,
CIRBP, AATF, PIK3C2A, MALT1, STAT1, MAP4K1, FANCI, SOD2, CDC6, SNW1, TOP3A, SMARCB1, TRAF5, EEF1D, CUL9, ETS1, HDAC2, MYCBP2, HACD3, PRKCI, USP1, SSRP1, KHDC4, CDC16, CDC14B,
RPA2, PPP2R1A, WRNIP1, ZNF639, CHUK, HSPA4, PEX14, BCL10, BCCIP, PIK3CA, INTS13, MDM2, RPL24, RAD54L, EXO1, CASP3, SCYL3, PLK1, FKBPL, UPF1, TOP1MT, IGF1, DFFA, NAA16, ATM,
BRCC3, FANCM, SRF, ATMIN, HUS1, FER, SKIC3, IBTK, NCOA3, PIAS1, PML, PES1, AEN, MLH3, ABL1, ZMYND11, IKBKG, FEN1, IARS1, SP100, DDX20, SRP72, CXCL10, MCM2, EZR,
LATS1, XRRA1, SQSTM1, APLF, ELAVL1, POLQ, ADRB3, RAD23B, TLK2, SMARCA5, SMAD2, EIF4G2, TTC1, FANCD2, TICAM1, CDC7, TUT4, INSR, PRMT7, TNKS, PSIP1, SFPQ, MCPH1, LZIC, DBF4,
BCL6, TDP1, GRB2, MED1, CCNE2, ATRX, PSMD10, SIN3A, TLK1, NRAS, PGAP2, FANCF, PA2G4, PHLDA3, NAA25, MYO6, FAAP24, YWHAQ, SUPT16H, ZDHHC17, HIPK1, UTP6, RAD50, RMI1, SHPRH,
CAND1, SMC5, ENPP7, IKBKE, CDC27, BABAM1, TAF1, COPS5, FYRD1, HSPA8, PRPF39, RFC4, FAM133B, LRPPRC, POLE, CAT, WNT16, UBD, ORC4, THAP5, TTC21B, MACF1, PMS1, PIK3R4, IL6ST,
SLTM, MIF, PPP2R3A, NHEJ1, RFWD3, RPA1, FOXO4, TAF9, APTX, MAP2K1, CHD4, RFC3, NOL8, CSNK2A1, VCAM1, TNRC6B, CDC5L, APP, FBXW7, MRPS9, ADD1, PALB2, UIMC1, MLH1, UACA,
LYN, HSP90AA1, SRSF10, STUB1, PAK1, OGT, RAD1, LIG1, HERC2, PRKDC, ROCK2, PTEN, SMAD4, MCM4, RPAP3, ORC6, NEMF, ZWILCH, ERCC3, AP2B1, TCERG1, NASP, SOCS2, MYSM1, NAE1,
SKI, PPARGC1A, CELF1, TELO2, DCAF1, ACD, PCNA, RINT1, QSER1, RPS3, RBM14, RNF6, MNAT1, IKBIP, PRDX3, ZC3H7A, PRKCA, RLIM, UBE2N, CINP, NIPBL, LOXL2, GJA10, POLD3, NKRF,
MAP3K2, MAP3K5, MAPK8IP1, TTC3, LCK, ZWINT, ANGEL2, TANC1, EED, JUN, MCM3, TERF1, HSPA5, TTC5, PDGFB, VRK1, CALR, L3MBTL1, ZNF148, NCBP1, CASP7, NPM1, RBL1, WDR33, YWHAB,
ATRIP, USP28, GLI1, PARP1, DTL, UNC119, CLK2, TBL1XR1, ST13, TRIM21, SH3RF1, EPB41, ELP1, HSP90AB1, NOSIP, PTPN3, TBK1, EYA1, STAG2, DLD, E4F1, MEN1, RIF1, XRCC6, BLM,
PGGT1B, LRRC8B, LARP4, NPPC, FKBP1A, TRPM7, UBE2B, IGF1R, MSH3, SLC30A9, PTPN22, CD40, CEP76, TIMELESS, POLR3F, E2F1, CREB1, AIFM1, TNFRSF11A, VSIG2, XIAP, CHAF1B, SMC1A, GTSE1, PHIP,
TRRAP, FBH1, PRIMPOL, GABPA, ESCO1, TOPBP1, LRPAP1, TERF2, TDP2, SMC6, PBX1, SCARA3, DSCC1, RBBP8, GMNN, FOXM1, FANCG, PLEKHA1, MTBP, CCNT1, AIDA, BSG, UBR5, TRPM1, UBP1,
CUL1, RAD23A, CLSPN, RIPK2, CUL2, PPP2R5C, CCNG1, GSS, CDK1, KDM1A, MECOM, PSMD12, TMEM161A, MAP3K20, CDC45, RPAIN, GTF2H1, APC, PPID, TP53, KNL1, TSC1, TCF3, LDLRAP1, PPP2CA,
RAD18, TP53BP1, BUB1B, MDFIC, KAT5, NEK4, NPHP1, PRKCQ, SLF1, ASNS, SPRTN, PDC, CLTC, FANCL, VPS50, PIK3R3, MTDH, KLC1, TOPORS, NEK11, TFG, REV3L, PTPRK, REV1, ADAM10,
PABPN1, CDKN1A, TFAM, PDGFRA, ATP2C1, FLT1, VTN, USP10, MAP3K13, TICRR, DMTF1, FANCA, PPP1CA, ESR1, CDK12, WRN, KMT2E, SYK, PSME3, BDP1, PRIM2, MCM6, MDM4, TTF1, ANAPC10,
YWHAE, CUL5, MDC1, ANAPC7, CDKN2A, RAD52, PIK3CB, YWHAZ, HTT, CASP8AP2, ECT2, UBE2A, ATXN3, CCNB1, DDB2, TFRC, UGGT1, NEDD4, DNAJA3, FZR1, RBL2, UHMK1, PTCD3, DTX3L, NONO,
DHX9, RAD17, STRBP, PRKAA1, TTK, NAA15, SDF4, UBE4B, DYNC1LI1, CIZ1, CSTF3, USP7, MSH2, HELQ, KNTC1, BTRC, CNN2, FOXP3, USF1, EIF2A, SIRT1, CDC23, ARHGEF2, BIRC5, ABRAXAS1,
HINFP, RPS6KB1, PLCG2, FYN, DDIAS, PMS2, MCM8, H2AX, BIRC2, MAPK8, YBX3, ZW10, PEBP1, SHC1, TGFB1, AP1B1, CTCF, POLN, UBE2V2, BCL3, STK36, MAP3K4, EPB41L5, ERCC1, RECQL,
XPA, CTNNBIP1, TOP2A, BRD4, ST7L, ABI1, EIF2B3, TRIB3, APBB2, CASP6, SCN2B, TSPYL2, ZDHHC13, KPNA1, INPPL1, MAP3K1, APPL1, ADRB2, IKBKB, ERCC6, CD44, ADNP, TAOK3, CD274, AKT1,
SOCS1, ALDH3A2, GINS3, TFAP4, MAPK8IP2, PLK4, FADS1, HRAS, DGKZ, MTA2, CHEK2, CCDC66, CEP164, ETV1, AQP1, HTR6, ERCC4, TIPRL, MAP3K7, HDAC3, CTR9, S100A11, STAT6, SH2B2, TRPV4,
TP63, SKIL, CAV1, HIPK2, YTHDC2, SMG1, CEACAM21, SFN, CCNA2, PIK3C3, PTPN11, IL1B, EIF2AK3, CHEK1, XRCC2, SCAP, SMARCA4, MAPK8IP3, NOG, DNAJC3, SRC, CLOCK, ANLN, EYA3, PAK2,
DNAJC2, UBA3, RANBP2, PRP4K, UBE3A, PKN2, ADD2, HIPK3, NOTCH2, CASP8, CDT1, SET, PSME1, TP53BP2, CCDC14, BABAM2, TINF2, DYRK2, SLC12A2, ING4, RASSF1, ABI2, SOCS4, YWHAG, FBXO31,
NSMCE2, FOXN3, PRKCD, ATR, HEATR1, TNKS2, ARRB1, GTF2H3, CEBPG, ELF1, DLG1, GEN1, MID1, NTHL1, CALD1, MAP3K6, KIN, FSBP, ERCC6L2, CCNY, TRAF6, WDR19, NCOA2, PSMD1, PSMG2,
APOBEC1, EIF2AK1, AKT2, HNRNPU, TTC33, FBXO6, COPB1, TRIM37, SOX2, DDB1, TNRC6A, CARD11, DUT, RHEB, CDK6, RFC1, CENPE, TRIM13, BCR, CDC123, LIG4, ZEB2, CDK9, IL1A, TTC17,
BMPR1A, RNF168, IL12A, PARK7, IFI16, JMY, TOP1, TAB2, MAT2A, WDHD1, RNF8, TAOK2, TTI1, GRB10, MORF4L2, EYA2, C8orf76, TREX1, AIPL1, CDKN2C, SOCS3, TRAF4, KAT7, SRSF5, MYC,
CCDC88A, EIF2B1, CBLB, ORC5, BLTP1, MAD2L1, SETX, CDC25A, CENPF, CRY1, NBN, PRMT8, UHRF2, EP300, ORC1, GSK3B, WNT3A, BMPR2, DCLRE1A, POLD1, RUVBL1, SUZ12, MBIP, GLI2, KRIT1,
KRAS, POT1, KDR, PARG, BCLAF1, COPS3, TCF7L2, SOCS5, DNA2, SCYL2, CYLD, TTC14, MAPK1, SLC24A1, AXIN1, EMC2, PRMT5, DST, BCL2, UVRAG, TERF2IP, PIK3CD, BARD1, CCNT2, RNASEH1,
NABP2, CUL3, HDAC1, RNF25, GTF2A2, TTC13, TRANK1, POLH, ERCC8, DCUN1D3, PSEN1, TDG, GINS2, SLA2, BORA, STRA8, PELI1, AP3B1, GTF3C3, REST, BUB3, CA14, ORC3, MAPK15, TRIM28,
POLA1, FXR1, MORC3, TLE5, ORC2, RICTOR, RSF1, MRE11, TPR, BUB1, RIPK1, UBE2C, SNIP1, PDGFC, NCOR1, ERCC5, RB1, MTOR, ZFC3H1, ITGA4, CDK13, KIFBP, ARHGEF1, MCM7, AR,
JAK2, HDAC4, STIP1, PTGES3, HIVEP1, SUMO1, POLR3C, NF1, GTF2H2, CBX3, SMC3, PWWP3A, TGFB3, CCL2, RELA, DCLRE1C, XPC, RBM38, RBBP4, ITGA2, SMARCAD1, BRCA1, IL6R, CCNB2, RPA4,
EMSY, STAT5B, GTPBP4, GPX1, MCM10, TOMM70, NF2, LCOR, KDM1B, ASF1A, POLA2, MCM9, BAX, MSH6, CHTF18, CEP63, ATXN1, DOCK7, ATF1, AKTIP, CCN2, SLK, TTC27, ROCK1, RTN4,
WEE1, CHD1L, PARP2, RPA3, SMARCD3, DNAJC7, RAD9A, HDAC5, INIP, SART3
